# lnc-bc060912

Organism: Homo sapiens
Source: LncTarD

Targets, other relation (2):
- NPM1 (nucleophosmin 1): Lung cancer, interact with protein, apoptosis process(-); PMID 25848691
- PARP1 (poly(ADP-ribose) polymerase 1): Lung cancer, interact with protein, apoptosis process(-); PMID 25848691
